glutamate metabolic process (GO:0006536)
Drosophila melanogaster, FlyEnrichr library GO Biological Process GeneRIF Predicted zscore

Set type: genes predicted for the term from their co-expression with genes already linked to it

Genes (21):
- Septin2 (Septin 2)
- IntS14 (Integrator 14)
- OSCP1 (Organic solute carrier partner 1)
- ric8a (ric8a)
- GABPI (beta4GalNAcTB pilot)
- Atg6 (Autophagy-related 6)
- Ced-12 (Ced-12)
- nac (neuronally altered carbohydrate)
- pins (partner of inscuteable)
- Ppt1 (Palmitoyl-protein thioesterase 1)
- thoc5 (thoc5)
- p115 (p115)
- Arp3 (Actin-related protein 3)
- Ssu72 (Ssu72 CTD phosphatase)
- Sec6 (Secretory 6)
- brn (brainiac)
- Gcn5 (Gcn5 acetyltransferase)
- Psn (Presenilin)
- DCTN2-p50 (Dynactin 2, p50 subunit)
- MAPk-Ak2 (MAP kinase activated protein-kinase-2)
- mora (morgana)
